Gene list: p1 part of parabrachial pigmented nucleus
Species: Mus musculus
Database: Enrichr library Allen Brain Atlas
Set type: genes expressed above or below the brain average in a brain structure
Resource: http://www.brain-map.org/

Up-regulated or higher (301):
Mapk1ip1l, C2ORF47, Mc3r, Plb1, Slc46a2, Nhlrc1, Slc6a3, Npbwr1, C3ORF33, Sat2, Ywhaq, Syce2, Or51b6, F2r, Hoxb2, Prss50, Aldh1a1, Trhr, Cpxm1, Kbtbd2, Iqcj, Cast, Kank4, Drd2, Angptl3,
Tm9sf4, Nsun4, Twist2, C1ql2, Gfra1, Gtf3c6, Qrich2, Casp9, Lpxn, Tspan6, Rnf135, Chrnb3, Vhl, Ntn1, Ap2m1, Mboat1, Ldoc1, Fdft1, Mospd3, Ddc, Qprt, Alx1, Recql5, Crbn, Lrrc55,
Rit2, Pmvk, Sema6d, Rrm2b, Mvk, Ncapg2, Fdps, Ret, Tekt4, Birc3, Serpina11, Asnsd1, Wnt5a, En2, Slain2, Lpcat1, Kcnh8, Rimklb, Lrrc3b, Cdkn1b, Bcl2, Dnaaf19, Foxa1, Rai14, Glce,
Wasf3, Bend3, Nrip2, Abhd10, Cadps2, Zfp622, Ech1, Ddx3x, Ccnj, Mob3b, Msh3, En1, Ntf3, Cgref1, Ankrd34b, Hephl1, Plcxd2, Pbx3, Nup155, Glyctk, Agpat4, Lrrc69, Cpne1, Ppp3r2, Lin28b,
Invs, Dlgap5, Chaf1b, Idi1, Ccdc138, Carmil3, Nr4a2, Xrcc3, Myof, Panx1, Hus1, Scrg1, Hacd1, Taok2, Nedd9, Kcnj6, Crybg2, Tmem186, Clybl, Prpsap1, Ctnna1, Ptpru, Fah, Tfpi, Cdc6,
Chrna1, Tmem61, Clrn3, Hipk2, Kcns3, Ddah1, Prss56, ZNF395, Atp6v1g1, Syce3, Or4d5, Akr1b1, Nanos3, Hsdl1, Decr1, Golga7, Nit2, Klf1, Brca2, Prpf40b, Chrna5, Ttf2, Uspl1, Teddm1a, Cnst,
Lair1, Fmnl3, Dntt, C4ORF33, Zfp618, Rps17, Pappa, Acsl3, Eef1e1, Xpc, Fbxw10, Shcbp1, Glb1, Mpo, Eml2, Slc10a4, C8ORF76, Rap2c, Fam167a, Ttc5, Fgf13, Ebpl, Ghsr, Uck1, Gask1a,
Sdc2, B3galt4, Klhl1, Col11a1, Tacr3, A1bg, Maoa, Abra, Sncg, Tmem209, MMP23B, Acmsd, Oprk1, Asb14, Selp, Lsamp, Disp1, Hgd, Mif, Vash2, Get1, Hjv, Isl2, Il36a, Cdh4,
Syt17, Fam185a, Bbs5, Chrm5, Gucy2c, Ccdc158, Slc16a9, Apba1, Nr2e3, Fam149a, Tmem192, Slc35f4, Pcdhb3, Zbtb41, Lrch1, Cand2, Igsf10, Cish, Kbtbd3, Gch1, ZNF275, Fam184a, Nags, Palmd, Vipr2,
Fscn3, Med17, Dlk1, Wdr25, Ggct, Ifitm3, Dna2, Fabp5, Cmbl, Gtf2a1l, Aida, Casr, Tbc1d4, Adgrv1, Lpl, Cabp4, Rbms3, Dock6, Dbx1, Nsrp1, Dennd2c, Stx17, Spn, Hspa13, Tlr9,
Vps11, Anxa1, Kcnd3, C2ORF42, Il6ra, Bnc2, C1ORF68, Ripk3, Timcc, Il13ra1, Idh1, Sufu, Rreb1, SLCO1B3, Mospd2, Grp, Odf4, Slc18a2, Lclat1, Chaf1a, Or4q3, Sack1d, Clptm1l, Chrna4, Uap1l1,
Oasl2, Crebzf, Pigl, Sdad1, Ntsr1, Tubgcp3, Bcs1l, Garin5a, Vwc2l, Tcta, Cys1, Frmd4b, Slc6a16, Chchd1, Vit, Ppm1n, Lix1, Nhlh1, Hmx3, Ghr, Helq, Cntnap4, Dnpep, Fibin, Efcab5,
Ak3

Down-regulated or lower (300):
Acadm Acp3 Acr Adam18 Adam2 Adamts13 Adgrg6 Adgrg7 Adora1 Agxt2 Angel1 Arl13b Arl14 Armc3 Asxl3 Atp2c2 Atp4b Atp6v1g3 Atp8b3 Axin2 Bag4 Bcl2l11 Btbd2 C12ORF71 C1ORF106
C1ORF112 C1ORF162 C1ORF210 C3ORF30 C4ORF17 C5ar1 C7ORF25 C8g C9ORF173 C9ORF43 Ca7 Calhm4 Capg Catsperg2 Ccdc121 Ccdc57 Ccdc7a Ccno Cenpk Cenpp Chst9 Clec4g Cpa2 Crispld1 Ctsw
Ctsz Cyb5r2 Cyp20a1 Cyth2 Dbf4 Dcaf1 Ddx3y Dek Dlx6 Dmrt3 Drc5 Dtna Duox1 Dytn Echdc2 Eef2kmt Efhc1 Egfl7 Eif2a Hlf Epc2 Eras Ermap Erp27 Eya2
Fabp6 Fam20a Fam76b Fam98a Fbxo46 Fcna Fer1l5 Fgd2 Fktn Foxs1 Fyco1 Gab3 Gabrr1 Galnt4 Gdnf Gen1 Ggn Gimap6 Gk Gkn1 Gkn2 Glb1l2 Gldn Glmn Gm2a
Gmppb Gng10 Gpr141 Gpr63 Grap Grin3b Gstk1 Gzma Habp2 Hbegf Hebp2 Hif1an Higd1c Hivep3 Hnf4a Homer3 Hp Htra1 Hus1b Ifna4 Il17re Il18rap Il23a Il7 Inhbe
Iqcg Isg20l2 Islr2 Itprip Izumo1r Jazf1 Jpt2 Jrk Katnip Kcnmb1 KIAA1324L Kif26a Krt34 Krt79 Laptm5 Lbr Lcmt2 Lcn6 Ldlrad3 Lmnb1 LOC100129924 LOC101929327 LOC101929469 LOC730159 Lpp
Lrrc23 Lsr Lta Ly96 Mafb Map3k10 Map3k14 Map3k15 Mapk14 Mapk15 Marchf9 Med25 Metap2 Mgat4a Minpp1 Mllt10 Mro Mrpl41 Msl1 Mstn Mybph Myh3 Mzf1 Nasp Ncaph
Nck1 Ncr1 Ndp Nek11 Nek3 Neurod4 Nfam1 Nfkbiz Nhlrc3 Nid2 Ninl Nkain3 Nkd1 Nlrc5 Noc4l Npb Npr1 Nr3c1 Nt5dc2 Nudt22 Oas3 Ocm OR4C45 Or51a7 Or51f2
Or52j3 Ormdl2 Ovgp1 P2ry6 Pbld1 Pde7b Pkp3 Pla2g4f Plcb2 Plec Pnpla1 Prkd3 Prr3 Prrg2 Psmd8 Pus3 Rad9b Rangrf Rasl12 Rbm39 Rbm44 Rexo1 Rfc5 Rilp Rnf20
Ror1 Rpia Rufy4 Runx1t1 Sack1a Satl1 Scyl3 Sema3d Sephs1 Sephs2 Shbg Shc4 Ska1 Slc10a5 Slc22a12 Slc25a45 Slc26a9 Slc2a9 Slc39a2 Slc44a4 Slc4a1ap Slc66a1 Slc6a14 Slc6a2 Slc9a3
Slco4c1 Smad2 Smyd4 Sntg2 Socs6 Sox30 Sp3 Spag16 Sptlc3 Sqor Sstr5 Stc1 Sumo3 Sycp3 Taf12 Tas2r131 Tas2r146-ps1 Tceanc Tcp11l2 Tdo2 Tex101 Thrsp Tm4sf4 Tmed6 Tmem174
Tmem204 Tnrc18 Tns4 Tomm40 Trappc1 Trat1 Trim42 Tsga13 Ttpa Ucma Vamp7 Wbp11 Wfdc9 Wnk4 Wwtr1 Zbtb8a Zdhhc1 Zdhhc18 Zfp287 Zfp488 Zfp800 Zfp82 Zmym1 ZNF408 ZNF616
